# RNA polymerase transcription factor SL1 complex

Organism: Sus scrofa
Source: Gene Ontology annotations
Aspect: cellular component
Evidence codes: IBA biological aspect of ancestor; IEA electronic annotation

A RNA polymerase I-specific transcription factor complex that contains the TATA-box-binding protein (TBP) and at least three TBP-associated factors including proteins known in mammals as TAFI110, TAFI63 and TAFI48.

Genes annotated directly (4):
- TAF1A (TATA-box binding protein associated factor, RNA polymerase I subunit A): part of, IEA
- TAF1D (TATA-box binding protein associated factor, RNA polymerase I subunit D): part of, IEA
- TAF1C (TATA-box binding protein associated factor, RNA polymerase I subunit C): part of, IEA
- TAF1B (TATA-box binding protein associated factor, RNA polymerase I subunit B): part of, IBA; IEA

Identifier: GO:0005668
Synonyms: selectivity factor SL1 complex; TIF-IB
Parent terms: is a RNA polymerase I transcription regulator complex
